DGIdb Drug Targets 2026
Organism: Homo sapiens
Source: Harmonizome
Sets of proteins targeted by drugs by data aggregation

GSK 256471: TACR3
RWJ-56110: F2R
[111IN,90Y]DOTA-NOC: SSTR3, SSTR5, SSTR2
GANGLEOIDIN ACETATE: CYP3A4
BREQUINAR: DHODH
TOLUENE DIISOCYANATE: CYP3A4
S-ETOMIDATE: CYP2C19, CYP1A2, CYP3A4
BMS-986121: OPRM1
COMPOUND 3D [PMID: 3941405]: CTSC
N-HISTIDYL-2-AMINONAPHTHALENE (BETANA): SMN2, SMN1, CYP3A4
COMPOUND 27 [PMID: 21123062]: STK38L, STK16, MET
ZSA-215: STING1
NP-G2-044: FSCN1
JNJ-26070109: CCKBR
GNE-8505: MAP3K12
COMPOUND 7C [PMID: 36414390]: CYP4Z1
GSK-3BETA INHIBITOR I: GSK3B
RILMENIDINE HEMIFUMARATE: CYP3A4
MDL-800: SIRT6
GALAPAGOS MAPKAPK5 INHIBITOR D: MAPKAPK5
HB-EGF: ERBB4, EGFR
GABACULINE: OAT
  An organonitrogen compound that has formula C7H9NO2. (Chemical Entities of Biological Interest Ontology, CHEBI_29585)
APREPITANT: HTR3C, HTR3B, TACR1, MTHFR, UGT2B7
MEK INHIBITOR CI-1040: PTEN
TAFIA INHIBITOR DS-1040B: CPB2
PEG40-NMU: NMUR1, NMUR2
EXAMPLE 373 [WO2012093101]: CFD
THYMOL: TRPA1
  A phenol that is a natural monoterpene derivative of cymene. (Chemical Entities of Biological Interest Ontology, CHEBI_27607)
ETHANOLAMINE: ESR1
SULFONE ANTI-INFECTIVE AGENT: CTSG, MPO
